Organism: Homo sapiens
Source: Harmonizome dataset GWASdb SNP-Disease Associations
Set type: disease
Association: gene-disease associations by manual GWAS curation
Measurement: genetic association by data aggregation from genome-wide association and other genetic association studies

Genes (69):
MC1R, IRF4, FANCA, EIF6, TYR, BNC2, RYR1, COL17A1, ESRRG, LMNTD2, RAF1, FGF1, DYNC2H1, WWOX, CNKSR3, LDLRAD3, EXT1, PAIP2B, ZNF204P, RBMS3, FBXL18, DYSF, PHF11, SCN11A, MARCHF1,
AKAP6, TDP2, DNAJC7, SHISA9, ARMC2, NCAM2, APCDD1L, CTNNA3, NRP1, KCNB2, CALCR, SCARA3, SOX5, DPYD, EPB41L4A, SLC35F3, MCTP2, SEZ6L, LOC145845, BMERB1, NELL1, ROBO2, PPP6R1, XDH, CHN2,
PPARD, ERBB4, PLCG2, CDHR5, MPZL1, LINC02873, SPATA17, LHFPL3, RASSF8, CDH18, TMEM258, GLRX3, PSORS1C3, DCDC2, COL25A1, KCNIP4, FHIT, LIN7A, FADS2

Gene set: autosomal dominant disease
An autosomal genetic disease that is characterized by the presence of one disease-associated mutation of a gene which is sufficient to cause the disease. (Human Disease Ontology, DOID_0050736)
Link: http://jjwanglab.org/gwasdb/gwasdb2/gwasdb2/go_trait/DOID:0050736
